# ZNF665 (zinc finger protein 665)

Organism: Homo sapiens
Source: ChEA3 tissue library, upper GI
Content: genes co-expressed with the factor in samples of this tissue

Co-expressed genes (300):
RPL23AP8, ZNF774, SHISA9, AP1B1P1, CLEC4E, RP11-484L7.2, RP5-1000K24.2, WDPCP, HAGH, CYSLTR1, MCF2L2, TTC7B, RPS6KA5, NFX1, LYRM4, OPHN1, RP11-959F10.5, CCDC122, CEACAMP3, CCDC169, OR4K11P, TPTE2P3, OPN5, TMEM212, KLHL32,
GHR, TCF23, IGHVII-30-43, MAB21L3, CFAP69, NAA11, TPH2, SLC35G6, RP11-153I24.5, HAUS3, HTN1, BCORP1, LCLAT1, ZNF283, GNRHR2, RP11-111M22.2, BRIP1, RP11-249L12.1, KIR3DX1, RPL17P19, GSTO2, MGAT4C, REXO1L1P, FCRL5, ZSCAN23,
RP11-386I23.1, PCDHA4, SLC38A5, SPP2, TPTE2P2, GPR137C, SHC1P2, TMEM236, GRAMD4P3, RPAP2, ZSCAN30, HOOK3, NPM1P36, SLC25A30, SPTLC3, GJD4, MTCO2P11, C5AR2, SCD5, ATP10B, INO80C, CABP4, SPINK9, RP1-223H12.5, ZNF382,
FBXO15, ZC3H11D, PTGIR, SLC35F4, SHISA2, MMS22L, ASTN2, SLC35E3, NOPCHAP1, RNFT2, ZAN, ADAMTS4, CFAP54, NEUROD2, FSIP2, SAP25, RP11-809N8.5, HLA-DQA1, C2CD3, LY6G6D, XK, IL3, SNX18P8, DNM1P46, CDKL5,
RP11-520B13.8, RP3-476K8.4, ADAM32, AS3MT, TBC1D8B, FAM221A, RP11-580J4.1, FRK, NXPE3, CPN1, SULT1B1, INTU, DEFB124, FAM228B, FAM217B, CATSPERG, MIPOL1, OLA1P3, CYP46A1, KPNA5, SLC1A6, DRC8, ASB4, ACBD7, FEZ2,
HAUS8, NEDD4, XAF1, FFAR3, RBBP8, ZNF506, ANKRD34B, ADH4, ZNF471, CDH7, PARP15, DRAXIN, TMEM45A, RP11-555K12.2, CLN5, REL, RP11-570J4.2, HCAR1, RP11-42D20.1, MOSPD2, CCDC144A, C4BPB, KYNU, ZNF626, FAM241A,
KIF6, TMEM192, TTLL7, ST8SIA1, RP11-153M7.3, RPS4XP21, PDE3B, ORAI2, TAL1, RCC2P3, RP11-532L16.1, PHF20, NTRK1, TRAPPC3L, SLC7A14, NCMAP, UBTFL11, CATSPERT, CLN3, KIAA1328, METTL21A, MRPS15P1, KRTAP4-11, AC020983.5, NFE2,
ARHGAP22, C2orf92, TRHDE, TCAF2, MLXIPL, TFPI, KLRD1, CBX3P3, ARHGAP28, POTEC, L2HGDH, RPL35AP3, NUGGC, CZIB, VENTX, BOLA3P4, GALNT9, GOLGA8IP, ORC4, MTRFR, ALDH1L1, ELOC, GPX1, RP11-402G3.6, PNLIPRP1,
OR5AM1P, ZNF556, NUBPL, ZNF391, TEX9, FAM153B, BHLHE22, RP11-749H20.3, ASB3, ZNF470, IGLJCOR18, NLRC3, RP11-96L14.7, SGCZ, SEPTIN14, RHOJ, RP11-548K12.13, SRD5A1, TRIM73, TSLIG3C, ISCA1, ADAMTSL3, USHBP1, FBXO48, ANKRD13D,
SZT2, STXBP6, HNRNPA1P41, PCDHGA6, PRORY, RP11-286N22.8, RPL7P60, DNAJC12, ARNT2, SNCA, GOLGA8G, AL365181.1, PLSCR5, SLC9A4, MTCYBP6, ARMC10, LIPC, C17orf107, SWSAP1, SYTL2, HBD, RP11-91J3.1, SPIB, IKZF3, TOGARAM2,
SPRED3, OR4G3P, CYB5R5, ANKS3, GABRA6, FCRL4, RNF125, AC005255.6, LPAL2, BEND6, TNFRSF9, P3H1, MARK2P11, CTC-499B15.1, NHSL1, C15orf40, ACSM2A, RABEP2, AC073333.1, FAM111B, KCNH6, SPATA6L, ZBTB25, CTD-3105H18.5, SERF1A,
ORC6, OR13C5, VTN, DNTTIP2, ZC3H8, DPRXP6, DDHD1, MORC4, SLCO6A1, TERF1P4, CFLAR, CUBN, TMEM225, ZNF493, CPN2, HOXA5, EIF4E, C2orf81, RP11-252C24.2, C6orf141, KRT18P35, MTCO2P17, MTCO3P28, CPT2, MPV17L
